Relations of Homo sapiens ZIC1 in curated interaction databases, through Pathway Commons

ZIC1 interacts with ABHD11 (IntAct/BioGRID) [PMID 32296183]; ACP3 (IntAct/BioGRID) [PMID 28514442, 33961781]; AKAP8L (IntAct) [PMID 32296183]; ALOX12B (IntAct/BioGRID) [PMID 28514442, 33961781]; ALOXE3 (IntAct/BioGRID) [PMID 28514442, 33961781]; ANKRD10 (IntAct/BioGRID) [PMID 32296183]; APOD (IntAct/BioGRID) [PMID 28514442, 33961781]; ARG1 (IntAct/BioGRID) [PMID 28514442, 33961781]; ARID5A (IntAct/BioGRID) [PMID 32296183]; ASAH1 (IntAct/BioGRID) [PMID 28514442]; ATP23 (IntAct/BioGRID) [PMID 32296183]; AZGP1 (IntAct/BioGRID) [PMID 28514442, 33961781]; BATF3 (IntAct) [PMID 32296183]; BBS4 (IntAct/BioGRID) [PMID 32296183]; BLZF1 (IntAct) [PMID 32296183]; CAPN1 (IntAct/BioGRID) [PMID 28514442]; CAPNS2 (IntAct/BioGRID) [PMID 28514442, 33961781]; CASP14 (IntAct/BioGRID) [PMID 28514442, 33961781]; CCL1 (IntAct) [PMID 33179750]; CCL22 (IntAct) [PMID 33179750]; CCL24 (IntAct) [PMID 33179750]; CCL3L1 (IntAct) [PMID 33179750]; CCL3L3 (IntAct) [PMID 33179750]; CCL4 (IntAct) [PMID 33179750]; CCL4L1 (IntAct) [PMID 33179750].
ZIC1 interacts with CCL4L2 (IntAct) [PMID 33179750]; CDPF1 (IntAct/BioGRID) [PMID 32296183]; CFAP68 (IntAct/BioGRID) [PMID 32296183]; CPA4 (IntAct/BioGRID) [PMID 28514442, 33961781]; CRX (IntAct/BioGRID) [PMID 32296183]; CSF2 (IntAct) [PMID 33179750]; CSTA (IntAct/BioGRID) [PMID 28514442, 33961781]; CTSH (IntAct/BioGRID) [PMID 28514442, 33961781]; CTSV (IntAct/BioGRID) [PMID 28514442, 33961781]; CXCL5 (IntAct) [PMID 33179750]; CYSRT1 (IntAct/BioGRID) [PMID 32296183]; DAPL1 (IntAct/BioGRID) [PMID 32296183]; DDIT4L (IntAct) [PMID 32296183]; ECM1 (IntAct/BioGRID) [PMID 28514442, 33961781]; EEF1AKMT3 (IntAct/BioGRID) [PMID 32296183]; FAM168B (IntAct/BioGRID) [PMID 32296183]; FOXH1 (IntAct/BioGRID) [PMID 32296183]; GAPDH (IntAct/BioGRID) [PMID 28514442]; GAS2L3 (IntAct) [PMID 32296183]; GDPD3 (IntAct/BioGRID) [PMID 28514442, 33961781]; GLI1 (BioGRID/HPRD) [PMID 11238441]; GLI2 (BioGRID/HPRD) [PMID 11238441]; GLI3 (BioGRID/HPRD) [PMID 11238441]; GM2A (IntAct/BioGRID) [PMID 28514442, 33961781]; GSDMA (IntAct/BioGRID) [PMID 28514442, 33961781].
ZIC1 interacts with HAL (IntAct/BioGRID) [PMID 28514442, 33961781]; IL18 (IntAct) [PMID 33179750]; IL20 (IntAct) [PMID 33179750]; IL23A (IntAct) [PMID 33179750]; IL3 (IntAct) [PMID 33179750]; IL31 (IntAct) [PMID 33179750]; IL36B (IntAct) [PMID 33179750]; IL37 (IntAct) [PMID 33179750]; IMPA2 (IntAct/BioGRID) [PMID 28514442]; INTS11 (IntAct/BioGRID) [PMID 32296183]; IVL (IntAct/BioGRID) [PMID 28514442, 33961781]; JUP (BioGRID) [PMID 33961781]; KLHL26 (IntAct/BioGRID) [PMID 32296183]; KLK7 (IntAct/BioGRID) [PMID 28514442]; KPRP (IntAct/BioGRID) [PMID 28514442, 33961781]; KRT31 (IntAct/BioGRID) [PMID 32296183]; KRT34 (IntAct/BioGRID) [PMID 32296183]; KRTAP10-8 (IntAct/BioGRID) [PMID 32296183]; KRTAP11-1 (IntAct/BioGRID) [PMID 32296183]; KRTAP12-1 (IntAct/BioGRID) [PMID 32296183]; KRTAP13-2 (IntAct/BioGRID) [PMID 32296183]; KRTAP15-1 (IntAct/BioGRID) [PMID 32296183]; KRTAP19-1 (IntAct/BioGRID) [PMID 32296183]; KRTAP19-2 (IntAct/BioGRID) [PMID 32296183]; KRTAP19-5 (IntAct/BioGRID) [PMID 32296183].
ZIC1 interacts with KRTAP19-7 (IntAct/BioGRID) [PMID 32296183]; KRTAP21-2 (IntAct/BioGRID) [PMID 32296183]; KRTAP22-1 (BioGRID) [PMID 32296183]; KRTAP3-2 (IntAct/BioGRID) [PMID 32296183]; KRTAP6-1 (IntAct/BioGRID) [PMID 32296183]; KRTAP6-2 (IntAct/BioGRID) [PMID 32296183]; KRTAP6-3 (BioGRID) [PMID 32296183]; KRTAP7-1 (IntAct/BioGRID) [PMID 32296183]; KRTAP8-1 (IntAct/BioGRID) [PMID 32296183]; LCN2 (IntAct/BioGRID) [PMID 28514442]; LITAF (IntAct/BioGRID) [PMID 32296183]; MAGED1 (IntAct/BioGRID) [PMID 32296183]; METTL27 (IntAct/BioGRID) [PMID 32296183]; MGAT5B (BioGRID) [PMID 32296183]; NCCRP1 (IntAct/BioGRID) [PMID 28514442, 33961781]; NFKBID (IntAct/BioGRID) [PMID 32296183]; OIP5 (IntAct/BioGRID) [PMID 32296183]; OXER1 (IntAct/BioGRID) [PMID 32296183]; PATZ1 (IntAct/BioGRID) [PMID 32296183]; PEF1 (IntAct/BioGRID) [PMID 32296183]; PLA2G4E (IntAct/BioGRID) [PMID 28514442, 33961781]; PLAAT1 (IntAct/BioGRID) [PMID 32296183]; PLBD1 (IntAct/BioGRID) [PMID 28514442, 33961781]; PLSCR3 (IntAct/BioGRID) [PMID 32296183]; RBPMS (IntAct/BioGRID) [PMID 32296183].
ZIC1 interacts with REL (IntAct/BioGRID) [PMID 32296183]; RFC2 (IntAct/BioGRID) [PMID 32296183]; RNASE7 (IntAct/BioGRID) [PMID 28514442, 33961781]; RNF144B (BioGRID) [PMID 32296183]; RUSC1 (IntAct/BioGRID) [PMID 32296183]; S100A14 (IntAct/BioGRID) [PMID 28514442]; S100A16 (IntAct/BioGRID) [PMID 28514442, 33961781]; S100A7 (IntAct/BioGRID) [PMID 28514442, 33961781]; S100A9 (IntAct/BioGRID) [PMID 28514442, 33961781]; S100P (IntAct/BioGRID) [PMID 28514442, 33961781]; SDR9C7 (IntAct/BioGRID) [PMID 28514442, 33961781]; SERPINA3 (IntAct/BioGRID) [PMID 28514442, 33961781]; SERPINB1 (IntAct/BioGRID) [PMID 28514442, 33961781]; SERPINB13 (IntAct/BioGRID) [PMID 28514442, 33961781]; SERPINB3 (IntAct/BioGRID) [PMID 28514442, 33961781]; SERPINB4 (IntAct/BioGRID) [PMID 28514442, 33961781]; SERPINB8 (BioGRID) [PMID 33961781]; SMAD4 (IntAct/BioGRID) [PMID 32296183]; SMUG1 (IntAct/BioGRID) [PMID 32296183]; SMYD3 (IntAct) [PMID 32296183]; SPAG8 (IntAct/BioGRID) [PMID 32296183]; SPATS1 (IntAct/BioGRID) [PMID 32296183]; SUFU (IntAct/BioGRID) [PMID 32296183]; TBX19 (IntAct/BioGRID) [PMID 32296183]; TEPSIN (IntAct/BioGRID) [PMID 32296183].
ZIC1 interacts with TGM1 (IntAct/BioGRID) [PMID 28514442, 33961781]; TLE5 (IntAct/BioGRID) [PMID 32296183]; TRAF1 (IntAct/BioGRID) [PMID 32296183]; TRIP6 (IntAct/BioGRID) [PMID 32296183]; TSC1 (IntAct/BioGRID) [PMID 32296183]; UBE2I (BioGRID) [PMID 32296183]; UFSP1 (IntAct/BioGRID) [PMID 32296183]; WWOX (IntAct/BioGRID) [PMID 32296183]; XCL1 (IntAct) [PMID 33179750]; XCL2 (IntAct) [PMID 33179750]; YPEL3 (BioGRID) [PMID 32296183]; ZNF34 (BioGRID) [PMID 32296183]; ZNF474 (IntAct/BioGRID) [PMID 32296183]; ZNF620 (IntAct/BioGRID) [PMID 32296183].